Transcription factor: ZNF544 (zinc finger protein 544)
Species: Homo sapiens
Database: ChEA3 tissue library, prostate
Content: genes co-expressed with the factor in samples of this tissue

Co-expressed genes (300):
ZNF549, ZNF557, ZNF766, ZNF850, ZNF382, LINC02210, ZNF548, ZNF320, ZNF674, ZNF70, FAM227A, ZNF19, ZNF44, SPRYD4, ZNF551, EFCAB11, ZNF829, ZNF268, ZNF665, ZNF8, ZNF546, RNFT2, SLC27A5, PAAF1, ZNF780A,
ZNF573, ZNF426, MTO1, ZNF583, DLEU1, DNAL1, ZNF780B, ZNF765, ZNF329, TMEM192, ZNF519, SFXN2, GFOD2, ZNF675, LONP2, ABCC9, DISP2, SLC25A16, GUSBP2, ZNF808, DHODH, SLC60A2, ZNF554, ZFP82, SLC25A45,
ZNF445, FAM221A, ZNF417, ZNF101, RPAIN, CYB5R5, ZNF562, ZNF793, ZNF568, LINC00680, IYD, TSPAN10, HERC2P8, ZNF788P, HYKK, ORC4, HYPK, ZNF200, LRRC57, NCBP3, HERC2P5, CACNA1A, IKZF3, BLOC1S6, PCBD2,
ZNF345, ZNF891, ZNF431, CCDC125, ZNF713, TMEM67, NKAP, STK33, FAM241A, ATP9B, CRYBB2P1, WDR31, ZNF85, RP11-124L9.2, MAPKAPK5, ZFP14, ZNF383, ZNF785, ZNF606, ZBTB25, ZNF791, PTGES3L, CFAP92, ZNF586, ZNF566,
ZNF559, ZNF470, METTL2B, CLN8, ZNF667, ZNF529, ZNF506, PMM2, RPP14, MIPOL1, RPAP2, ZFP30, ZNF418, HLA-L, WHAMMP3, MBD5, PDP2, ALG11, ZNF280D, RP11-307A17.2, MLH3, ZNF141, EXOSC6, RAD51D, ZNF773,
XKR9, ZNF611, CHST12, KPNA5, GEMIN6, TRIM72, ZNF708, ORAI2, SCAI, STAG3L2, DCDC1, ZNF570, ZNF124, CCDC144BP, AC156455.2, TFAP4, PCNX2, KIF6, FSIP2, TBC1D8B, STX17, TMEM45A, SBF2, SCLY, ZNF440,
SLC35E3, ABRAXAS1, SCAND2P, C5AR2, BCAS4, POLR2J2, ZNF814, IFT38, KLHL33, SLC2A11, ERCC4, FCAR, ARHGEF9, RPS6KA5, FGF13, TTC7B, ANKS4B, CFAP54, ZNF33B, ZNF347, RP11-308D16.2, NME7, ZNF875, ATXN3, SULT1B1,
DGKB, METTL8, ZNF567, RP11-10O17.1, P2RX5-TAX1BP3, CNKSR3, MTRFR, WDPCP, ADAMTSL3, TCTN1, GADL1, ZBTB8B, SLC28A2, SUZ12P1, AL023806.1, TRIM52, CYB5R4, TSLIG3C, SPDYE3, ZNF490, KCNE4, ZNF283, ACBD7, VPS53, SLC14A2,
CA5A, C12orf76, NIBAN3, ACOT11, NOPCHAP1, PPP2R2B, MORC4, ZNF234, ZNF587B, SMAD2, GOLGA8R, TMEM212, GTF2IP7, SENP5, MSH5, ZNF462, XPNPEP3, KLRD1, TEX9, CTD-2192J16.20, TMEM116, WTIP, DDX19A, PIGL, CTD-2026D20.3,
GPR82, OPHN1, ZNF844, ZSCAN5A, KYNU, AMZ1, SGK3, NEK5, KIAA1328, LTO1, NSUN6, CCDC32, ZNF429, ZNF37A, RPS6KL1, PIPOX, RP11-153M7.3, PRR34, ZNF616, ADGRV1, ERVW-1, ASTN2, ZNF493, ZNF556, RP5-1000K24.2,
CLN5, CACNG8, ZNF483, RSKR, CHD6, RBM28, MAML3, ZNF26, ANKLE1, VTI1A, ETFBKMT, SFT2D2, ZNF273, TCAF2, RP11-252A24.2, ZNF480, CDH8, ZNF587, CTD-2245F17.3, C8orf34, RP11-726G1.1, C4orf36, SLC7A14, RP11-586D19.1, ZNF333,
KIR3DX1, PEX26, SMYD4, CFAP70, ZNF527, FRK, CATSPERG, SIGLEC10, GTF2IRD2, SEPTIN7P2, SCIMP, MYLK3, MGAT4C, ASB3, AC109486.1, TMEM266, CATSPER2, PLEKHA5, ZNF37BP, MYO18A, ZNF233, ZNF100, MCF2L2, RPL32P3, NAIP
